Organism: Homo sapiens
Source: DSigDB
Evidence: PubChem bioassay activity

Targets (7):
- AR (androgen receptor): Potency 26.8325 uM; Potency 29.8493 uM; AR Potency (uM) 29.8493 uM
- NR1H4 (nuclear receptor subfamily 1 group H member 4): Ratio Potency (uM) 12.5864 uM
- HSPB1 (heat shock protein family B (small) member 1): Ratio Potency (uM) 24.6358 uM
- CYP19A1 (cytochrome P450 family 19 subfamily A member 1): Potency 5.308 uM
- ADAM17 (ADAM metallopeptidase domain 17)
- ADAM10 (ADAM metallopeptidase domain 10)
- TDP1 (tyrosyl-DNA phosphodiesterase 1): Potency 16.7889 uM

Compound: tioconazole
